# MP_EXTENDED_LIFE_SPAN

Organism: Mus musculus
Source: MSigDB 2026.2.Mm, Mammalian Phenotype Ontology

persistence of life for a longer period than is normal for an organism

Members (21):
Agrp Apc Ccdc7a Coq7 Eprs1 Foxa3 Ghr Igf2bp2 Inha Lepr Maf1 Ndufa1 Pink1 Pold4 Pou1f1 Pparg Rps6kb1 Shc1 Surf1 Uqcrfs1 Zmpste24

Exact source: MP:0001661
